Organism: Mus musculus
Source: miEAA, miRTarBase mature

microRNAs (4):
- mmu-miR-3072-3p
- mmu-miR-329-3p
- mmu-miR-362-3p
- mmu-miR-758-3p

microRNA set: Bmp6
